Transcription factor: ELK3 (ETS transcription factor ELK3)
Species: Homo sapiens
Database: ChEA3 tissue library, ovary
Content: genes co-expressed with the factor in samples of this tissue

Co-expressed genes (300):
PCNPP3, FOXL1, UNC93B4, NT5E, C11orf68, MSANTD3, KRTAP4-16, DNMBP, BUB3, TFB1M, RAB3B, ADRB2, ANXA2, PWP1, FRMD6, SLC20A1, FGF5, LTV1, RP11-177C12.1, CNRIP1, NTNG1, RGMB, ESM1, SMURF2, ADTRP,
EIF2S2, DLC1, TRIM55, ADAMTSL1, TGM2, RP11-466G12.2, MYEOV, FAR2, ZP1, FEZ2, CCNH, ECI2, HMGB1P21, PSMD2, TIE1, AKAP12, MMP1, PFDN1, RPS18P9, LAMB3, ADAMTS6, RPL13AP5, TOMM34, SSR3, MNAT1,
SLC6A15, MED1, VIM, MOK, AC009238.8, EMP1, BLZF1, NKX2-6, NUDT5, IL1A, BMAL2, PALM2AKAP2, E2F7, PLAU, ADORA2B, TMEM171, OR7E43P, ARMCX1, GSTO1, PINX1, CTSLP1, MARCHF4, BCCIP, FOSL1, SNAPC1,
FKBP1A, TSLP, IL31RA, ASB1, CCDC28A-AS1, HBBP1, SBDS, RP11-153F5.3, RRAS2, KRT87P, RGS10, CATSPER1, CPA4, UTP15, KRTAP2-3, KRT79, INHBA, WNT5B, SERPINB2, RP11-129B9.2, NCEH1, CDC123, LYAR, TXNDC9, VEPH1,
HBEGF, PKIA, UAP1, METAP2, VCPKMT, G0S2, BCAR3, TARS1, CTD-2372A4.1, CTD-2194F4.2, TTC4, BUB3P1, POLR3G, KRTAP1-5, CCDC70, PSORS1C1, MSN, AC008753.3, CDV3, GLIPR1, MB21D2, CCDC80, RPL29P19, RP3-461F17.3, HSP90AB1,
APCDD1L, UGCG, KRTAP1-1, HSPA8P15, POLR1F, RGS20, RP11-819M15.2, S100A16, AXL, KCNJ5-AS1, XRCC4, DUSP12, SBSN, IL13RA2, HMGN1P18, TNFRSF10D, RECQL, SERPINB8, COTL1, RPSAP52, BATF3, RP9P, ECSCR, GCNT7, RPL22L1,
NEMP2, REXO2, RPP30, STRAP, TOE1, SCHIP1, AC021106.1, NOP58, TMEM81, NIP7, HJURP, S100G, ALX1, UCHL3, AP000889.1, CCDC59, RP11-305O4.2, RP11-740N7.4, LA16C-13E4.3, CAP2, CTD-2301A4.3, SDCBPP2, SLBP, NIFK, PPIL4,
CD59, CDC42EP3, MRTO4, RIOK2, FOXD1, WDR43, RP11-119H12.4, DCUN1D5, KRTAP4-8, NPM1, HMGXB4, FERMT1, DUS2, AC133965.1, HMGA1, HOXB2, MICAL2, FRG1CP, FADD, MRPS10, TAF9, SERPINB7, GPR176, HS3ST5, PLK2,
C6orf58, GDAP1, RP11-745A24.1, RP11-1148O4.1, OCIAD2, SH2B3, SF3A3, CTB-60B18.15, PRNP, EXOSC8, RPF2, ITGA6, CWC27, PSMA1, EEF1E1P1, KRTAP2-5P, RP3-511B24.5, RP11-467D10.2, TCHP, CCDC9B, ZNF833P, PEAR1, DKC1, RABGEF1, SNRPF,
PAGE3, OR7E13P, MAP4K4, PNP, BCS1L, SLC25A32, PLEK2, PGM2, TAX1BP3, PSMC1, DCBLD1, PLAT, HNRNPDL, FARSB, LAYN, NRIP3, TMA16, SH3KBP1, PCMT1, SHLD3, SLC35G2, POP1, GTPBP4, WTAPP1, PSMB7,
ZNF670, TWIST2, CWC25, PTX3, FAM24B, KRTAP2-2, PERM1, CEP57, AIMP1P2, MRPL54, CDRT15L2, CH17-270A2.2, AC005363.9, AC009237.17, AC009238.7, NBPF15, RP11-288H12.3, DDX47, ACTRT3, PDCL3P3, SEMA7A, CTTN, POMP, RNASEH1, CDC42EP2,
PIN4P1, ZW10, ELOVL1, KCTD4, PPP1R18, NSFL1C, NUF2, MGLL, CDC42P1, MED27, RP11-39E3.5, HSPE1-MOB4, LSM12, CAPN2, EIF3D, RPL12P18, NSUN2, TACC3, RNF216P1, CCDC112, RPL26, AC037482.2, TSPAN5, MAGOH, NSA2
